Organism: Canis lupus familiaris
Source: Gene Ontology annotations
Aspect: cellular component
Evidence codes: IBA biological aspect of ancestor; IEA electronic annotation

Genes annotated directly (2):
- EIF2B4: part of, IEA
- A0A8I3P779: part of, IEA

Genes annotated directly: part of, IBA; IEA (4):
EIF2B1, EIF2B2, EIF2B3, EIF2B5

GO term: eukaryotic translation initiation factor 2B complex
A multisubunit guanine nucleotide exchange factor which catalyzes the exchange of GDP bound to initiation factor eIF2 for GTP, generating active eIF2-GTP. In humans, it is composed of five subunits, alpha, beta, delta, gamma and epsilon.
Identifier: GO:0005851
Synonyms: eIF-2B; eif2B
Parent terms: is a guanyl-nucleotide exchange factor complex; part of cytoplasm
